PID_LIS1_PATHWAY
Rattus norvegicus, MSigDB C2, Enrichment Map gene sets

Note: members projected from human orthologs

Genes (26):
Cdk5r2, Lrpap1, Ywhae, Pafah1b1, Dynlt1, Katna1, Cdk5r1, Pla2g7, Rac1, Rhoa, Iqgap1, Vldlr, Dcx, Csnk2a1, Ppp2r5d, Pafah1b3, Reln, Abl1, Map1b, Cdk5, Lrp8, Nudc, Ndel1, Pafah1b2, Dync1h1,
Dab1
